Gene set: PMC7426400-Data Sheet 1.docx-25-BACH1 BACH1
Species: Homo sapiens
Database: Enrichr library Rummagene transcription factors
Study: PMC7426400
Set type: gene sets mined from supplementary tables of open-access papers
Resource: https://rummagene.com/

Genes (11):
- CTCF (CCCTC-binding factor)
- ELK4 (ETS transcription factor ELK4)
- FOXM1 (forkhead box M1)
- IKZF1 (IKAROS family zinc finger 1)
- MTA3 (metastasis associated 1 family member 3)
- NFYB (nuclear transcription factor Y subunit beta)
- REST (RE1 silencing transcription factor)
- SREBF1 (sterol regulatory element binding transcription factor 1)
- TAF1 (TATA-box binding protein associated factor 1)
- TAF1L (TATA-box binding protein associated factor 1 like)
- USF2 (upstream transcription factor 2, c-fos interacting)
